# Catatonic Schizophrenia

Organism: Homo sapiens
Source: Rat Genome Database disease ontology annotations
Evidence codes: IAGP association of genotype and phenotype

A type of schizophrenia characterized by abnormality of motor behavior which may involve particular forms of stupor, rigidity, excitement or inappropriate posture.

Genes annotated directly (1):
- CNP (2',3'-cyclic nucleotide 3' phosphodiesterase): IAGP PMID:22473874

Identifier: DOID:9004807
Synonyms: Catatonic Schizophrenias; periodic catatonia
Parent terms: is a schizophrenia
